# peptic ulcer disease

Organism: Homo sapiens
Source: Rat Genome Database disease ontology annotations
Evidence codes: EXP inferred from experiment; IAGP association of genotype and phenotype; IEP expression pattern; ISO sequence orthology

Ulcer that occurs in the regions of the GASTROINTESTINAL TRACT which come into contact with GASTRIC JUICE containing PEPSIN and GASTRIC ACID. It occurs when there are defects in the MUCOSA barrier. The common forms of peptic ulcers are associated with HELICOBACTER PYLORI and the consumption of nonsteroidal anti-inflammatory drugs (NSAIDS).

Genes annotated directly (11):
- CYP2C19 (cytochrome P450 family 2 subfamily C member 19): susceptibility, IAGP PMID:23267857 | treatment, IAGP PMID:9867757
- IL27 (interleukin 27): IEP PMID:21791025
- EDN1 (endothelin 1): EXP from CTD PMID:16384872
- IL33 (interleukin 33): susceptibility, IAGP PMID:31491552
- HPGD (15-hydroxyprostaglandin dehydrogenase): treatment, ISO PMID:23884819
- IL1B (interleukin 1 beta): EXP from CTD PMID:19448967
- CNR1 (cannabinoid receptor 1): ISO PMID:19827302
- GAST (gastrin): EXP from CTD PMID:10700044
- HMOX1 (heme oxygenase 1): ISO PMID:20610858
- HLA-DRB1 (major histocompatibility complex, class II, DR beta 1): susceptibility, IAGP PMID:20405713
- GSR (glutathione-disulfide reductase): treatment, ISO PMID:24480520

Further genes annotated to more specific terms (85):
EGR1 VEGFA F11R CBLIF FOXO4 CCK PSCA EGF SST MMP2 NRG1 IL25 OXT BCL2 IAPP PLA2G4A STK11 VGF PSMB9 CAT COL18A1 ALB CLDN3 IGF1R F13A1
TEK IL13 FOS TRPV1 ADA ACO1 EFEMP1 CCL5 BMP4 MAPK1 PTGES BCL2L1 TGFB1 MIR29A PTGER1 TFF1 PTGER2 ANGPT2 FASLG LEP ANGPT1 OXTR CFTR MUC5AC CASP3
IDUA NOS2 PTGS1 FGF2 EPO TJP1 PSMC5 FAS BAD TNF VDR ABO EGFR MUC6 STAT3 HRH3 NOS3 TIMP1 MMP3 GHRL ADM AGT TFRC IL23A MAPK3
KCNA1 MMP9 MIR223 SLC11A2 CXCL8 CLDN4 MMP13 SETD5 IL5 PTGS2

Identifier: DOID:750
Synonyms: acute peptic ulcer with hemorrhage; acute peptic ulcer with hemorrhage and perforation; acute peptic ulcer without hemorrhage and without perforation; gastroduodenal ulcer; gastroduodenal ulcers; marginal ulcer
Parent terms: is a duodenum disease; is a stomach disease; is a Ulcer
Child terms with annotated genes: Zollinger-Ellison syndrome (3); gastric ulcer (57); peptic esophagitis (17); duodenal ulcer (16)
